GO term: DnaA-DiaA complex
Species: Escherichia coli K-12
Database: Gene Ontology annotations
Description: A protein-DNA complex containing a tetramer of DiaA attached to multiple DnaA molecule bound to oriC DNA. Regulates timely initiation of chromosomal replication during the cell cycle by stimulating assembly of DnaA-oriC complexes, conformational changes in ATP-DnaA initiation complexes, and unwinding of oriC duplex DNA.
Identifier: GO:1990102
Synonyms: DnaA-DiaA-DNA complex
Parent terms: is a primosome complex
Aspect: cellular component
Evidence codes: IBA biological aspect of ancestor; IPI physical interaction

Genes annotated directly (2):
- diaA (DnaA initiator-associating protein DiaA): part of, IPI PMID:19632993; IBA
- dnaA (chromosomal replication initiator protein DnaA): part of, IPI PMID:19632993
